Gene set: TG(16:0/18:2(9Z,12Z)/18:3(6Z,9Z,12Z))
Species: Homo sapiens
Database: Harmonizome dataset HMDB Metabolites of Enzymes
Link: http://www.hmdb.ca/metabolites/HMDB44263
Set type: metabolite
Association: protein-metabolite associations by manual literature curation
Measurement: association by literature curation

Genes (34):
MOGAT3, LIPF, PNPLA3, CPT2, CD36, MOGAT2, LIPE, APOA5, LPL, APOB, APOC3, APOA1, APOE, APOA4, MGLL, CES1, MTTP, LIPA, PLB1, CEL, PNLIP, CPT1A, PNLIPRP2, MOGAT1, LIPC,
PNLIPRP1, SLC27A1, CETP, DGAT2, P4HB, LIPG, DGAT1, CPT1B, PNPLA4
